gonadotropin-releasing hormone receptor binding
Macaca mulatta, Gene Ontology annotations

Binding to a receptor for gonadotropin-releasing hormone (GnRH), a peptide hormone that is synthesized and released by the hypothalamus and is responsible for the release of follicle-stimulating hormone (FSH) and luteinizing hormone (LH) from the anterior pituitary.

Identifier: GO:0031530
Synonyms: GnRH receptor binding; gonadotrophin-releasing hormone receptor binding
Parent terms: is a peptide hormone receptor binding
Aspect: molecular function
Evidence codes: IBA biological aspect of ancestor

Genes annotated directly (2):
- GNRH2 (gonadotropin releasing hormone 2): enables, IBA
- GNRH1 (gonadotropin releasing hormone 1): enables, IBA
